Organism: Xenopus tropicalis
Source: Alliance of Genome Resources disease annotations
Evidence codes: IEA electronic annotation

Associated genes (1):
- slc35c1 (solute carrier family 35 member C1): implicated via orthology, IEA based on SLC35C1 (Hsa), Slc35c1 (Mmu)

Disease: congenital disorder of glycosylation type IIc
A congenital disorder of glycosylation type II that has material basis in an autosomal recessive mutation of the SLC35C1 gene on chromosome 11p11.2.
Identifier: DOID:0070255
Synonyms: CDG2C; CDG IIc; CDGIIc; congenital disorder of glycosylation type 2C; Rambam Hasharon syndrome; RHS
Parent terms: is a congenital disorder of glycosylation type II; is a autosomal recessive disease
